Organism: Mus musculus
Source: miEAA, NPInter mature

microRNAs (8):
mmu-miR-7a-1-3p, mmu-miR-693-3p, mmu-miR-1933-3p, mmu-miR-1199-5p, mmu-miR-155-5p, mmu-miR-19a-3p, mmu-miR-154-3p, mmu-miR-7b-5p

microRNA set: Plau
